Organism: Candida dubliniensis CD36
Source: Gene Ontology annotations
Aspect: molecular function
Evidence codes: IEA electronic annotation

Genes annotated directly (1):
- NTH1: enables, IEA

GO term: alpha,alpha-trehalase activity
Catalysis of the reaction: alpha,alpha-trehalose + H2O = 2 D-glucose.
Identifier: GO:0004555
Parent terms: is a trehalase activity
